# spinal muscular atrophy

Organism: Danio rerio
Source: Alliance of Genome Resources disease annotations
Evidence codes: IEA electronic annotation; TAS traceable author statement

A motor neuron disease that is a degenerative neuromuscular disease characterized by lower motor neuron degeneration associated with progressive muscle weakness and atrophy.

Associated genes (15):
- ankrd1a (ankyrin repeat domain 1a (cardiac muscle)): implicated via orthology, IEA based on ANKRD1 (Hsa)
- ankrd1b (ankyrin repeat domain 1b (cardiac muscle)): implicated via orthology, IEA based on ANKRD1 (Hsa)
- ar (androgen receptor): implicated via orthology, IEA based on AR (Hsa)
- atp7a (ATPase copper transporting alpha): implicated via orthology, IEA based on CCC2 (Sce)
- atp7b (ATPase copper transporting beta): implicated via orthology, IEA based on CCC2 (Sce)
- dpp6a (dipeptidyl peptidase like 6a): implicated via orthology, IEA based on DPP6 (Hsa)
- dpp6b (dipeptidyl peptidase like 6b): implicated via orthology, IEA based on DPP6 (Hsa)
- gars1 (glycyl-tRNA synthetase 1): implicated via orthology, IEA based on GARS1 (Hsa), GRS1 (Sce)
- gemin2 (gem nuclear organelle associated protein 2): implicated via orthology, IEA based on smi-1 (Cel)
- hexb (hexosaminidase subunit beta): implicated via orthology, IEA based on HEXB (Hsa)
- kif5ab (kinesin family member 5A, b): implicated via orthology, IEA based on Khc (Dme)
- kif5ba (kinesin family member 5B, a): implicated via orthology, IEA based on Khc (Dme)
- kif5c (kinesin family member 5C): implicated via orthology, IEA based on Khc (Dme)
- smn1 (survival of motor neuron 1, telomeric): implicated, TAS (fh229) PMID:25180019; TAS (fh229) PMID:41398093; TAS PMID:25878277; 10 more | implicated via orthology, IEA based on SMN1 (Hsa), Smn (Dme), smn-1 (Cel)
- vapb (VAMP (vesicle-associated membrane protein)-associated protein B and C): implicated via orthology, IEA based on VAPB (Hsa)

Further genes annotated to more specific terms (54):
- appa (amyloid beta precursor protein a)
- appb (amyloid beta precursor protein b)
- asah1a (N-acylsphingosine amidohydrolase 1a)
- asah1b (N-acylsphingosine amidohydrolase 1b)
- bag3 (BAG cochaperone 3)
- bicd1a (BICD cargo adaptor 1a)
- bicd2a (BICD cargo adaptor 2a)
- bicd2b (BICD cargo adaptor 2b)
- bscl2 (BSCL2 lipid droplet biogenesis associated, seipin)
- bscl2l (BSCL2 lipid droplet biogenesis associated, seipin, like)
- chchd10 (coiled-coil-helix-coiled-coil-helix domain containing 10)
- chchd2 (coiled-coil-helix-coiled-coil-helix domain containing 2)
- coq7 (coenzyme Q7, hydroxylase)
- cryaa (crystallin, alpha A)
- cryaba (crystallin, alpha B, a)
- cryabb (crystallin, alpha B, b)
- dctn1a (dynactin subunit 1a)
- dctn1b (dynactin subunit 1b)
- ddx20 (DEAD-box helicase 20)
- desma (desmin a)
- desmb (desmin b)
- dnajb2 (DnaJ heat shock protein family (Hsp40) member B2)
- dync1h1 (dynein, cytoplasmic 1, heavy chain 1)
- emilin1a (elastin microfibril interfacer 1a)
- emilin1b (elastin microfibril interfacer 1b)
- fbxo38 (F-box protein 38)
- gdnfa (glial cell derived neurotrophic factor a)
- gdnfb (glial cell derived neurotrophic factor b)
- hspb1 (heat shock protein family B (small) member 1)
- hspb2 (heat shock protein family B (small) member 2)
- hspb3 (heat shock protein family B (small) member 3)
- hspb8 (heat shock protein family B (small) member 8)
- ighmbp2 (immunoglobulin mu DNA binding protein 2)
- mt-nd6 (NADH dehydrogenase 6, mitochondrial)
- nars1 (asparaginyl-tRNA synthetase 1)
- plekhg5a (pleckstrin homology domain containing, family G (with RhoGef domain) member 5a)
- plekhg5b (pleckstrin homology domain containing, family G (with RhoGef domain) member 5b)
- psmb1 (proteasome 20S subunit beta 1)
- reep1 (receptor accessory protein 1)
- rtn2a (reticulon 2a)
- rtn2b (reticulon 2b)
- sigmar1 (sigma receptor chaperone 1)
- slc5a7a (solute carrier family 5 member 7a)
- sord (sorbitol dehydrogenase)
- sptan1 (spectrin alpha, non-erythrocytic 1)
- trpv4 (transient receptor potential cation channel, subfamily V, member 4)
- uba1 (ubiquitin-like modifier activating enzyme 1)
- vapa (VAMP (vesicle-associated membrane protein)-associated protein A)
- vapal (VAMP (vesicle-associated membrane protein)-associated protein A, like)
- vps54 (VPS54 subunit of GARP complex)
- vrk1 (VRK serine/threonine kinase 1)
- vwa1 (von Willebrand factor A domain containing 1)
- wars1 (tryptophanyl-tRNA synthetase 1)
- zgc:162200 (zgc:162200)

Identifier: DOID:12377
Synonyms: adult onset spinal muscular atrophy; bulbospinal neuronopathy; distal spinal muscular atrophy; hereditary motor neuronopathies; hereditary motor neuronopathy; myelopathic muscular atrophy
Parent terms: is a motor neuron disease; is a spinal cord disease
Child terms with annotated genes: adult spinal muscular atrophy (1); childhood spinal muscular atrophy (5); Kennedy's disease (6); spinal muscular atrophy with lower extremity predominant (6); spinal muscular atrophy, Jokela type (2); autosomal dominant adult-onset proximal spinal muscular atrophy (3); X-linked distal spinal muscular atrophy 3 (1); autosomal recessive distal hereditary motor neuronopathy (12); autosomal dominant distal hereditary motor neuronopathy (22); neurogenic scapuloperoneal syndrome Kaeser type (2); scapuloperoneal spinal muscular atrophy (1); X-linked spinal muscular atrophy 2 (1)
